Gene set: fbxl14
Organism: Homo sapiens
Source: Harmonizome dataset GeneRIF Biological Term Annotations
Set type: biological term
Association: gene-biological term associations from literature-supported statements describing functions of genes
Measurement: association by literature curation
F-box and leucine-rich repeat protein 14. Members of the F-box protein family, such as FBXL14, are characterized by an approximately 40-amino acid F-box motif. SCF complexes, formed by SKP1 (MIM 601434), cullin (see CUL1; MIM 603134), and F-box proteins, act as protein-ubiquitin ligases. F-box proteins interact with SKP1 through the F box, and they interact with ubiquitination targets through other protein interaction domains (Jin et al., 2004 [PubMed 15520277]).[supplied by OMIM, Mar 2008] (NCBI Entrez Gene Database, 144699)

Genes (2):
- FBXL14 (F-box and leucine rich repeat protein 14)
- SNAI1 (snail family transcriptional repressor 1)
